Organism: Homo sapiens
Source: miEAA, GO Annotations indirect mature

microRNAs (758):
hsa-let-7a-5p, hsa-let-7b-3p, hsa-let-7b-5p, hsa-let-7c-3p, hsa-let-7c-5p, hsa-let-7d-5p, hsa-let-7e-5p, hsa-let-7f-5p, hsa-let-7g-5p, hsa-let-7i-5p, hsa-miR-1-3p, hsa-miR-1-5p, hsa-miR-100-3p, hsa-miR-101-3p, hsa-miR-106a-3p, hsa-miR-106a-5p, hsa-miR-106b-5p, hsa-miR-10a-3p, hsa-miR-10a-5p, hsa-miR-10b-5p, hsa-miR-1206, hsa-miR-1207-5p, hsa-miR-122-5p, hsa-miR-1224-3p, hsa-miR-1224-5p,
hsa-miR-1228-3p, hsa-miR-1229-3p, hsa-miR-122b-5p, hsa-miR-1233-3p, hsa-miR-1236-3p, hsa-miR-1236-5p, hsa-miR-1237-3p, hsa-miR-1237-5p, hsa-miR-1238-3p, hsa-miR-124-3p, hsa-miR-1245b-3p, hsa-miR-1247-3p, hsa-miR-1248, hsa-miR-1249-3p, hsa-miR-1249-5p, hsa-miR-1250-3p, hsa-miR-1251-3p, hsa-miR-1252-5p, hsa-miR-1253, hsa-miR-125b-2-3p, hsa-miR-126-5p, hsa-miR-1266-3p, hsa-miR-1267, hsa-miR-127-5p, hsa-miR-1273h-3p,
hsa-miR-1273h-5p, hsa-miR-1277-5p, hsa-miR-128-1-5p, hsa-miR-128-2-5p, hsa-miR-128-3p, hsa-miR-1288-5p, hsa-miR-1289, hsa-miR-129-1-3p, hsa-miR-129-2-3p, hsa-miR-129-5p, hsa-miR-1293, hsa-miR-1294, hsa-miR-1298-5p, hsa-miR-1304-3p, hsa-miR-1305, hsa-miR-130a-3p, hsa-miR-130b-3p, hsa-miR-130b-5p, hsa-miR-132-3p, hsa-miR-1323, hsa-miR-133a-3p, hsa-miR-133b, hsa-miR-134-3p, hsa-miR-1343-5p, hsa-miR-135b-5p,
hsa-miR-136-3p, hsa-miR-137-3p, hsa-miR-139-3p, hsa-miR-139-5p, hsa-miR-141-3p, hsa-miR-141-5p, hsa-miR-142-3p, hsa-miR-143-3p, hsa-miR-143-5p, hsa-miR-144-3p, hsa-miR-145-5p, hsa-miR-146a-5p, hsa-miR-148b-3p, hsa-miR-149-3p, hsa-miR-149-5p, hsa-miR-153-5p, hsa-miR-154-3p, hsa-miR-154-5p, hsa-miR-155-3p, hsa-miR-155-5p, hsa-miR-15a-5p, hsa-miR-15b-5p, hsa-miR-16-2-3p, hsa-miR-16-5p, hsa-miR-17-5p,
hsa-miR-181b-2-3p, hsa-miR-181b-3p, hsa-miR-182-5p, hsa-miR-1827, hsa-miR-183-3p, hsa-miR-183-5p, hsa-miR-185-5p, hsa-miR-186-5p, hsa-miR-1908-5p, hsa-miR-190a-3p, hsa-miR-191-5p, hsa-miR-1910-3p, hsa-miR-1910-5p, hsa-miR-1911-3p, hsa-miR-1914-3p, hsa-miR-192-5p, hsa-miR-193a-3p, hsa-miR-193b-3p, hsa-miR-193b-5p, hsa-miR-195-3p, hsa-miR-195-5p, hsa-miR-196a-5p, hsa-miR-197-3p, hsa-miR-19a-3p, hsa-miR-19b-3p,
hsa-miR-200a-3p, hsa-miR-202-3p, hsa-miR-203a-3p, hsa-miR-204-5p, hsa-miR-205-3p, hsa-miR-20a-5p, hsa-miR-20b-5p, hsa-miR-21-5p, hsa-miR-211-5p, hsa-miR-212-3p, hsa-miR-214-3p, hsa-miR-215-5p, hsa-miR-216a-3p, hsa-miR-218-5p, hsa-miR-219b-3p, hsa-miR-221-3p, hsa-miR-222-5p, hsa-miR-223-3p, hsa-miR-2277-5p, hsa-miR-2355-5p, hsa-miR-23a-3p, hsa-miR-23b-3p, hsa-miR-24-3p, hsa-miR-2467-3p, hsa-miR-26a-1-3p,
hsa-miR-26a-2-3p, hsa-miR-26a-5p, hsa-miR-26b-3p, hsa-miR-26b-5p, hsa-miR-27a-3p, hsa-miR-27a-5p, hsa-miR-27b-3p, hsa-miR-2909, hsa-miR-296-3p, hsa-miR-296-5p, hsa-miR-297, hsa-miR-298, hsa-miR-299-3p, hsa-miR-29b-3p, hsa-miR-301a-3p, hsa-miR-301a-5p, hsa-miR-301b-3p, hsa-miR-301b-5p, hsa-miR-302c-5p, hsa-miR-302f, hsa-miR-3065-5p, hsa-miR-3074-3p, hsa-miR-3074-5p, hsa-miR-30a-3p, hsa-miR-30a-5p,
hsa-miR-30b-3p, hsa-miR-30c-5p, hsa-miR-30d-3p, hsa-miR-30e-3p, hsa-miR-30e-5p, hsa-miR-31-3p, hsa-miR-31-5p, hsa-miR-3123, hsa-miR-3125, hsa-miR-3126-5p, hsa-miR-3127-5p, hsa-miR-3129-3p, hsa-miR-3130-3p, hsa-miR-3135b, hsa-miR-3143, hsa-miR-3149, hsa-miR-3150a-3p, hsa-miR-3150b-3p, hsa-miR-3154, hsa-miR-3156-5p, hsa-miR-3158-3p, hsa-miR-3158-5p, hsa-miR-3162-5p, hsa-miR-3163, hsa-miR-3165,
hsa-miR-3166, hsa-miR-3170, hsa-miR-3171, hsa-miR-3175, hsa-miR-3179, hsa-miR-3180, hsa-miR-3180-3p, hsa-miR-3184-3p, hsa-miR-3187-3p, hsa-miR-3190-3p, hsa-miR-3190-5p, hsa-miR-3192-5p, hsa-miR-3194-5p, hsa-miR-3196, hsa-miR-3198, hsa-miR-32-3p, hsa-miR-3202, hsa-miR-320a-3p, hsa-miR-320b, hsa-miR-320c, hsa-miR-320d, hsa-miR-320e, hsa-miR-324-3p, hsa-miR-324-5p, hsa-miR-329-3p,
hsa-miR-330-3p, hsa-miR-331-3p, hsa-miR-335-3p, hsa-miR-335-5p, hsa-miR-338-3p, hsa-miR-338-5p, hsa-miR-339-5p, hsa-miR-33a-3p, hsa-miR-33a-5p, hsa-miR-33b-3p, hsa-miR-342-3p, hsa-miR-342-5p, hsa-miR-34a-5p, hsa-miR-34c-5p, hsa-miR-3609, hsa-miR-3612, hsa-miR-3613-5p, hsa-miR-3614-3p, hsa-miR-3616-3p, hsa-miR-3616-5p, hsa-miR-3619-3p, hsa-miR-362-3p, hsa-miR-3622b-5p, hsa-miR-363-5p, hsa-miR-3658,
hsa-miR-3660, hsa-miR-3662, hsa-miR-3664-5p, hsa-miR-3666, hsa-miR-3667-3p, hsa-miR-367-5p, hsa-miR-3674, hsa-miR-3675-3p, hsa-miR-3678-3p, hsa-miR-3681-3p, hsa-miR-3685, hsa-miR-3689a-3p, hsa-miR-3689b-3p, hsa-miR-3689c, hsa-miR-3690, hsa-miR-3691-3p, hsa-miR-371a-3p, hsa-miR-371a-5p, hsa-miR-371b-3p, hsa-miR-374a-5p, hsa-miR-374b-5p, hsa-miR-375-3p, hsa-miR-376a-3p, hsa-miR-377-3p, hsa-miR-377-5p,
hsa-miR-378a-3p, hsa-miR-378a-5p, hsa-miR-378g, hsa-miR-382-3p, hsa-miR-382-5p, hsa-miR-383-5p, hsa-miR-3911, hsa-miR-3914, hsa-miR-3915, hsa-miR-3916, hsa-miR-3918, hsa-miR-3919, hsa-miR-3924, hsa-miR-3926, hsa-miR-3928-3p, hsa-miR-3928-5p, hsa-miR-3929, hsa-miR-3941, hsa-miR-3978, hsa-miR-410-3p, hsa-miR-421, hsa-miR-423-3p, hsa-miR-424-5p, hsa-miR-425-3p, hsa-miR-4255,
hsa-miR-4257, hsa-miR-4258, hsa-miR-4264, hsa-miR-4269, hsa-miR-4270, hsa-miR-4272, hsa-miR-4275, hsa-miR-4277, hsa-miR-4284, hsa-miR-4290, hsa-miR-4292, hsa-miR-4294, hsa-miR-4295, hsa-miR-4306, hsa-miR-4307, hsa-miR-4309, hsa-miR-4311, hsa-miR-4313, hsa-miR-4314, hsa-miR-4328, hsa-miR-4420, hsa-miR-4423-5p, hsa-miR-4427, hsa-miR-4428, hsa-miR-4429,
hsa-miR-4432, hsa-miR-4434, hsa-miR-4435, hsa-miR-4436b-3p, hsa-miR-4437, hsa-miR-4438, hsa-miR-4441, hsa-miR-4446-3p, hsa-miR-4446-5p, hsa-miR-4452, hsa-miR-4455, hsa-miR-4458, hsa-miR-4467, hsa-miR-4473, hsa-miR-4476, hsa-miR-4477a, hsa-miR-4478, hsa-miR-4481, hsa-miR-4483, hsa-miR-4487, hsa-miR-4488, hsa-miR-4491, hsa-miR-449a, hsa-miR-449b-3p, hsa-miR-449b-5p,
hsa-miR-4500, hsa-miR-4509, hsa-miR-4514, hsa-miR-4516, hsa-miR-451a, hsa-miR-451b, hsa-miR-4525, hsa-miR-4526, hsa-miR-454-3p, hsa-miR-455-3p, hsa-miR-4632-5p, hsa-miR-4635, hsa-miR-4638-3p, hsa-miR-4639-3p, hsa-miR-4643, hsa-miR-4644, hsa-miR-4645-5p, hsa-miR-4649-3p, hsa-miR-4651, hsa-miR-4655-5p, hsa-miR-4657, hsa-miR-4659a-3p, hsa-miR-4659b-3p, hsa-miR-466, hsa-miR-4664-5p,
hsa-miR-4667-5p, hsa-miR-4668-5p, hsa-miR-4671-3p, hsa-miR-4672, hsa-miR-4673, hsa-miR-4674, hsa-miR-4676-5p, hsa-miR-4678, hsa-miR-4680-3p, hsa-miR-4684-5p, hsa-miR-4687-5p, hsa-miR-4688, hsa-miR-4689, hsa-miR-4691-3p, hsa-miR-4691-5p, hsa-miR-4692, hsa-miR-4693-3p, hsa-miR-4695-3p, hsa-miR-4696, hsa-miR-4697-5p, hsa-miR-4698, hsa-miR-4699-3p, hsa-miR-4700-5p, hsa-miR-4701-5p, hsa-miR-4703-3p,
hsa-miR-4705, hsa-miR-4707-3p, hsa-miR-4707-5p, hsa-miR-4710, hsa-miR-4711-3p, hsa-miR-4716-3p, hsa-miR-4717-3p, hsa-miR-4719, hsa-miR-4720-3p, hsa-miR-4722-3p, hsa-miR-4722-5p, hsa-miR-4723-5p, hsa-miR-4724-3p, hsa-miR-4728-5p, hsa-miR-4729, hsa-miR-4731-5p, hsa-miR-4733-5p, hsa-miR-4735-5p, hsa-miR-4738-5p, hsa-miR-4742-5p, hsa-miR-4744, hsa-miR-4745-5p, hsa-miR-4755-5p, hsa-miR-4756-3p, hsa-miR-4760-3p,
hsa-miR-4761-5p, hsa-miR-4762-3p, hsa-miR-4763-3p, hsa-miR-4764-3p, hsa-miR-4765, hsa-miR-4768-3p, hsa-miR-4770, hsa-miR-4771, hsa-miR-4772-5p, hsa-miR-4774-5p, hsa-miR-4775, hsa-miR-4781-3p, hsa-miR-4781-5p, hsa-miR-4784, hsa-miR-4786-3p, hsa-miR-4789-3p, hsa-miR-4793-3p, hsa-miR-4794, hsa-miR-4795-3p, hsa-miR-4795-5p, hsa-miR-4796-3p, hsa-miR-4798-5p, hsa-miR-4799-5p, hsa-miR-4802-3p, hsa-miR-4804-3p,
hsa-miR-483-3p, hsa-miR-483-5p, hsa-miR-484, hsa-miR-485-5p, hsa-miR-487a-3p, hsa-miR-487b-3p, hsa-miR-490-3p, hsa-miR-491-5p, hsa-miR-493-3p, hsa-miR-493-5p, hsa-miR-494-3p, hsa-miR-495-5p, hsa-miR-497-5p, hsa-miR-498-5p, hsa-miR-499a-3p, hsa-miR-5003-3p, hsa-miR-5006-3p, hsa-miR-5007-5p, hsa-miR-500a-5p, hsa-miR-500b-3p, hsa-miR-5010-5p, hsa-miR-5011-5p, hsa-miR-504-3p, hsa-miR-504-5p, hsa-miR-505-3p,
hsa-miR-506-3p, hsa-miR-506-5p, hsa-miR-508-5p, hsa-miR-5088-5p, hsa-miR-5090, hsa-miR-510-3p, hsa-miR-511-3p, hsa-miR-513a-5p, hsa-miR-513b-5p, hsa-miR-515-3p, hsa-miR-515-5p, hsa-miR-516a-3p, hsa-miR-516b-5p, hsa-miR-5187-3p, hsa-miR-5192, hsa-miR-5193, hsa-miR-5194, hsa-miR-519a-3p, hsa-miR-519b-3p, hsa-miR-519c-3p, hsa-miR-519d-3p, hsa-miR-519d-5p, hsa-miR-519e-3p, hsa-miR-519e-5p, hsa-miR-520a-5p,
hsa-miR-520d-5p, hsa-miR-520f-5p, hsa-miR-520g-3p, hsa-miR-520h, hsa-miR-521, hsa-miR-524-5p, hsa-miR-525-5p, hsa-miR-526b-3p, hsa-miR-526b-5p, hsa-miR-532-5p, hsa-miR-539-5p, hsa-miR-542-3p, hsa-miR-543, hsa-miR-544a, hsa-miR-545-5p, hsa-miR-548aa, hsa-miR-548ac, hsa-miR-548ae-3p, hsa-miR-548ah-3p, hsa-miR-548ah-5p, hsa-miR-548aj-3p, hsa-miR-548am-3p, hsa-miR-548ap-3p, hsa-miR-548aq-3p, hsa-miR-548as-3p,
hsa-miR-548at-3p, hsa-miR-548ay-3p, hsa-miR-548bb-3p, hsa-miR-548c-3p, hsa-miR-548d-3p, hsa-miR-548e-5p, hsa-miR-548h-3p, hsa-miR-548j-3p, hsa-miR-548m, hsa-miR-548o-3p, hsa-miR-548s, hsa-miR-548t-3p, hsa-miR-548x-3p, hsa-miR-548z, hsa-miR-552-5p, hsa-miR-5583-5p, hsa-miR-5587-3p, hsa-miR-5589-3p, hsa-miR-561-3p, hsa-miR-561-5p, hsa-miR-567, hsa-miR-5683, hsa-miR-5693, hsa-miR-5695, hsa-miR-5696,
hsa-miR-5698, hsa-miR-5703, hsa-miR-573, hsa-miR-575, hsa-miR-577, hsa-miR-578, hsa-miR-579-3p, hsa-miR-580-3p, hsa-miR-582-3p, hsa-miR-582-5p, hsa-miR-583, hsa-miR-584-3p, hsa-miR-588, hsa-miR-590-3p, hsa-miR-591, hsa-miR-603, hsa-miR-606, hsa-miR-607, hsa-miR-608, hsa-miR-6083, hsa-miR-6086, hsa-miR-6088, hsa-miR-609, hsa-miR-6132, hsa-miR-614,
hsa-miR-615-3p, hsa-miR-615-5p, hsa-miR-619-3p, hsa-miR-623, hsa-miR-624-3p, hsa-miR-625-5p, hsa-miR-627-3p, hsa-miR-634, hsa-miR-637, hsa-miR-642a-3p, hsa-miR-642a-5p, hsa-miR-642b-3p, hsa-miR-6499-3p, hsa-miR-650, hsa-miR-6501-3p, hsa-miR-6501-5p, hsa-miR-651-3p, hsa-miR-6511a-5p, hsa-miR-6512-3p, hsa-miR-6515-3p, hsa-miR-6515-5p, hsa-miR-6516-5p, hsa-miR-652-3p, hsa-miR-660-3p, hsa-miR-663a,
hsa-miR-664a-5p, hsa-miR-664b-3p, hsa-miR-665, hsa-miR-668-5p, hsa-miR-670-3p, hsa-miR-670-5p, hsa-miR-671-5p, hsa-miR-6715a-3p, hsa-miR-6715b-3p, hsa-miR-6715b-5p, hsa-miR-6717-5p, hsa-miR-6719-3p, hsa-miR-6720-5p, hsa-miR-6721-5p, hsa-miR-6726-3p, hsa-miR-6727-3p, hsa-miR-6730-3p, hsa-miR-6731-3p, hsa-miR-6731-5p, hsa-miR-6732-3p, hsa-miR-6734-3p, hsa-miR-6735-5p, hsa-miR-6737-5p, hsa-miR-6738-5p, hsa-miR-6742-3p,
hsa-miR-6743-3p, hsa-miR-6743-5p, hsa-miR-6745, hsa-miR-6746-5p, hsa-miR-6747-3p, hsa-miR-6747-5p, hsa-miR-6748-5p, hsa-miR-6749-3p, hsa-miR-675-3p, hsa-miR-6752-3p, hsa-miR-6753-5p, hsa-miR-6754-5p, hsa-miR-6756-5p, hsa-miR-6759-5p, hsa-miR-6760-5p, hsa-miR-6763-3p, hsa-miR-6763-5p, hsa-miR-6766-5p, hsa-miR-6770-5p, hsa-miR-6771-5p, hsa-miR-6772-5p, hsa-miR-6775-5p, hsa-miR-6776-5p, hsa-miR-6778-3p, hsa-miR-6779-3p,
hsa-miR-6779-5p, hsa-miR-6780a-5p, hsa-miR-6781-5p, hsa-miR-6782-5p, hsa-miR-6784-5p, hsa-miR-6785-5p, hsa-miR-6787-3p, hsa-miR-6787-5p, hsa-miR-6791-5p, hsa-miR-6792-3p, hsa-miR-6793-5p, hsa-miR-6794-3p, hsa-miR-6794-5p, hsa-miR-6795-3p, hsa-miR-6795-5p, hsa-miR-6797-5p, hsa-miR-6798-5p, hsa-miR-6799-5p, hsa-miR-6800-3p, hsa-miR-6804-5p, hsa-miR-6805-5p, hsa-miR-6806-3p, hsa-miR-6808-5p, hsa-miR-6812-5p, hsa-miR-6813-3p,
hsa-miR-6816-5p, hsa-miR-6819-5p, hsa-miR-6825-5p, hsa-miR-6826-3p, hsa-miR-6830-5p, hsa-miR-6832-3p, hsa-miR-6833-5p, hsa-miR-6836-5p, hsa-miR-6838-5p, hsa-miR-6840-3p, hsa-miR-6841-3p, hsa-miR-6849-3p, hsa-miR-6850-3p, hsa-miR-6853-3p, hsa-miR-6855-5p, hsa-miR-6856-3p, hsa-miR-6858-3p, hsa-miR-6858-5p, hsa-miR-6859-5p, hsa-miR-6868-3p, hsa-miR-6870-5p, hsa-miR-6875-3p, hsa-miR-6875-5p, hsa-miR-6876-5p, hsa-miR-6878-5p,
hsa-miR-6879-5p, hsa-miR-6880-5p, hsa-miR-6883-5p, hsa-miR-6884-5p, hsa-miR-6887-3p, hsa-miR-6887-5p, hsa-miR-6890-3p, hsa-miR-6890-5p, hsa-miR-6893-5p, hsa-miR-7-5p, hsa-miR-7106-5p, hsa-miR-7109-5p, hsa-miR-711, hsa-miR-7111-5p, hsa-miR-7113-3p, hsa-miR-7152-5p, hsa-miR-7154-5p, hsa-miR-7155-5p, hsa-miR-7159-5p, hsa-miR-7160-3p, hsa-miR-7160-5p, hsa-miR-7162-3p, hsa-miR-744-3p, hsa-miR-744-5p, hsa-miR-765,
hsa-miR-766-5p, hsa-miR-7704, hsa-miR-7843-5p, hsa-miR-7844-5p, hsa-miR-7847-3p, hsa-miR-7851-3p, hsa-miR-7977, hsa-miR-8053, hsa-miR-8057, hsa-miR-8060, hsa-miR-8063, hsa-miR-8064, hsa-miR-8065, hsa-miR-8068, hsa-miR-8071, hsa-miR-8085, hsa-miR-8089, hsa-miR-8485, hsa-miR-873-5p, hsa-miR-874-5p, hsa-miR-9-5p, hsa-miR-92a-2-5p, hsa-miR-92a-3p, hsa-miR-93-3p, hsa-miR-93-5p,
hsa-miR-939-3p, hsa-miR-939-5p, hsa-miR-940, hsa-miR-941, hsa-miR-942-5p, hsa-miR-95-5p, hsa-miR-96-5p, hsa-miR-98-5p

microRNA set: cellular response to calcium ion (GO:0071277)
